Set: core part of DTg
Species: Mus musculus (genes given as human orthologs)
Database: Harmonizome dataset Allen Brain Atlas Adult Mouse Brain Tissue Gene Expression Profiles
Set type: tissue
Association: gene-tissue associations by differential expression of gene across tissues
Measurement: gene expression by in situ hybridization

High expression (699):
CHRNA7, SPAG6, TTC12, SPAG4, UMOD, DNAH14, CD36, NUDT11, SPATA24, ANKRD24, SLC30A4, LAX1, SBK3, SPAG16, P4HTM, ISM1, IFT70B, RNF103, DGKQ, TCN2, RNF166, MTHFD2L, NAA16, LONP1, HERC2,
FGD5, EMX2, CASTOR2, TNFSF18, UCN, MAOB, WDR64, CARMIL3, MASTL, DRC11, SMYD3, HNRNPA2B1, DGAT1, TPH2, PRPF40B, ZNF616, KIF26A, CD3E, PSMA6, CXCR4, EOGT, SLC25A27, CCT4, PI4KA, NFKBIL1,
MYBPH, SLC71A1, ADH1C, TRAP1, ECI1, MTERF3, PLEKHG4, PYGO1, DECR2, IP6K1, C1QB, GNG5, DLEC1, SLC2A1, GET1, ARHGEF15, ATF7, GPC5, HK1, LRRC43, KCNJ13, DNAI3, CMA1, VIT, SLC32A1,
LRRC46, ZBTB4, PNMA8B, CCL28, TMEM212, TJP3, MAPRE3, HOXC9, SERPINB7, NFKB1, ARRB2, SLC25A36, ASCC1, NME1, HSD17B12, RGS13, MAP4K2, C14orf93, MMP28, TEKT1, FAM227A, AXL, OOSP2, FABP1, CFAP45,
COLGALT1, STEAP4, DYNLT4, USP19, CLEC6A, ULK4, HENMT1, TTLL9, RNF111, SAXO4, SH3GLB2, CLCN5, SCRIB, KCNMB1, CFAP43, CA12, GP1BB, HDAC6, ANKRD6, ORMDL2, ZBTB2, MIA, KLHL22, DSG2, ERO1A,
TSPAN32, FDFT1, CFAP44, SERGEF, SLC19A3, OR4C45, LAMP3, C16orf90, ASAH1, HDAC10, TMEM204, CCDC125, BCAM, CA14, TRUB1, ALDH5A1, GOT2, RPL26, PCM1, SLC4A3, BRCA1, ARMC2, SPATC1L, UBAP2, SLIT2,
CRIP3, NAGPA, CDS2, GPKOW, LHFPL3, FAM228B, DOK2, ARHGEF11, CLK1, MAPK15, CDADC1, SLC22A3, RTRAF, PARN, SHOC1, VPS33B, GPATCH8, SUSD2, AK7, TBC1D8B, UQCRFS1, MANBA, WRAP53, OAT, DDX3Y,
CCDC146, DGKA, RAPH1, ATP5MC1, HDAC3, DTNA, MCCC1, BCHE, BBX, TGFBR2, SPATA18, ZNF566, DHX9, C20orf96, DNAJC12, ST8SIA6, RGS5, LONRF3, SOX2, CREBRF, RDH10, IQCF1, ZDHHC1, TSR2, TUBB3,
EIF5A, RPL4, FGFR3, ZNF799, GPR62, RBM3, HYOU1, HDAC2, GAP43, OTOR, TECR, MOB4, NLRC4, CERT1, FOXA2, TMEM47, TMED10, C4orf17, PPP1R16A, CFAP100, RIMKLB, STARD4, TERF2, DVL1, RHOC,
NBR1, ENPP5, STK33, SGO1, SNAP47, RERE, PANK4, TAFA5, AKAP14, CHD9, MVD, GTSF1, NEDD1, DNAH7, GRK2, NAP1L5, GAD2, PAX3, GIP, DEPDC5, POLR3K, COBLL1, GHRL, DNAAF3, SLC7A1,
EGFLAM, USP7, RBPJ, SYCP2, RPS6, TTC29, PAX7, PBXIP1, BLTP1, INSIG1, RPL37A, LRRC36, MEPE, SLC16A12, SOX5, FAM149A, PLCG1, CHMP6, STARD5, HSPBP1, STK39, INPP5F, DCAF11, ZSCAN26, TMEM33,
ZSCAN29, VGF, TCTA, TICAM1, PCDHB11, CA9, ZNF846, CNTRL, ABAT, C1R, FOXJ1, DENND6A, ANXA7, ABCB8, GLTPD2, YARS2, CNTNAP4, ELAVL2, UBXN10, ARHGAP12, SLC24A5, ARFGEF2, SPG7, SYNGR1, MSANTD4,
LSR, ZW10, MRPL35, CD82, UBA2, SLC45A2, GOT1L1, VCAM1, SLC6A1, COX7B, KLKB1, DNAH12, ENKUR, SNRPD3, KLHL32, AKNAD1, ANKUB1, OR5I1, DCPS, AP3M1, TAFAZZIN, NUP98, HIGD1A, SOX9, CUL4B,
TAS2R41, OPN4, PAIP2, CGREF1, RNF14, TTLL8, SMARCA5, SEMA3B, C19orf44, NUBP2, AMPD3, MEIG1, HCAR2, SELENOI, AP3B1, ERGIC1, MFAP4, MCRIP1, SEPTIN5, JPH2, FRMD4A, GPR65, ZNF569, MAP4K4, RALGAPB,
FXR1, CLK3, PHB1, FBXL19, RPRD1A, KCTD8, DNAJC25, FCGBP, GUCY2F, UQCRC1, SALL3, BTD, DBH, MARCHF8, TMCO1, POLR1C, TMEM87B, CLDN5, VPS4B, DNTTIP1, CCDC159, NYAP2, DCAF6, IFT81, GPLD1,
PDE7A, IRF4, GAB3, USP34, SYNJ2BP, ECRG4, OTP, ETFB, CAPN6, CDH8, TNFSF13, S1PR3, NPR2, LTBP3, VAPB, SLC22A23, WIPI2, MRGPRG, TULP3, AP1S3, CFAP36, GDPD2, CYP51A1, KMT2E, FARSB,
WDR77, NAT8B, TMPRSS11A, EDNRA, TUBGCP3, TM4SF1, GRAP, DSTYK, DNAH5, RALYL, SMIM5, NIPSNAP1, GFRAL, ALDOA, DNMT3L, RBP3, PCDH11X, USP22, EPHX2, ZDBF2, GPR171, MIS18BP1, SPA17, RGMA, NRSN1,
DCTN4, HTR1A, LTAP1, CBFB, CAPSL, WFDC2, ATE1, B4GALT4, SEMA6C, NKTR, COMTD1, PRDM9, CRAT, LHX9, ADAMTS20, TMEM106B, CAB39L, IRX3, ACSL5, DNAJC4, SRSF9, VWA3A, CDH22, COPRS, CEACAM20,
MYO5C, ADAMTS5, ALLC, ISCU, OXA1L, EPGN, MPI, PGD, RAG2, AGR3, KXD1, IGFBP2, DNAH2, NUDT16L1, NHLH2, PSMB2, CORIN, CDH24, ODAD2, RUSC2, RNH1, CCDC78, ZMAT3, RIMOC1, RAB34,
MDM4, ALDH4A1, HPS1, TMEM236, KLF2, AMBN, MATK, IGF1, FIGN, KCP, ODAD1, LHPP, PTPN14, SARS1, CIB1, MYO1E, CRISP1, TOLLIP, SLC36A1, SLC23A3, POFUT1, LAYN, CHD2, PDGFRL, USP9X,
SLC6A4, TMEM201, GOLGB1, ZNF592, MORC3, RB1CC1, ICMT, SPACA7, FLRT3, HUWE1, KIFC2, AQP1, UQCRQ, DCT, SP8, CLCN7, DAP, TAF1D, CHRNA5, GPR63, GAD1, KCNMB2, QNG1, PGRMC2, APEH,
FSIP1, OPHN1, ELAPOR2, PPIL6, CFAP141, FAM107A, FH, UBR3, SPN, DYM, OR52D1, FBXO36, SEPTIN3, HBEGF, FEM1B, RMDN1, TINAG, PTGR2, IFT88, DDX60, NR2F2, ACTBL2, RSPH14, SPRY3, DMRTB1,
CIITA, RPS18, SUCLG1, MAST1, MICOS10, TUBE1, RBM4, CCSER1, ESAM, PTPRS, SUPT16H, SELENON, NAV1, CCAR1, FGR, SLC16A5, TECRL, KLRG2, SEMA3D, SLC3A2, SNX32, RAN, PRR9, SDK1, BACE1,
CELF4, ANTKMT, AMN1, IRX1, SPIC, FAM193A, KRT84, SLCO2B1, KATNB1, ELOVL6, PALS2, ARMH1, C22orf23, FNDC8, RPL23, SCGN, PRKRA, KRABD3, GABRA6, ODF4, SEC23A, ECE2, CPEB2, PTCHD1, ZFYVE16,
SGPL1, EYA2, PCDHGB1, ELP1, CFAP54, SLC35E3, USP14, POP7, RSPH3, NOXRED1, COL11A2, FNDC5, BET1, SCAMP5, CHCHD7, SEC24A, KLHL1, CTNNA1, DNAJC6, SCAPER, PCYT2, OFD1, MKKS, HSP90B1, AURKA,
RRP15, PSMG2, CFAP95, PAQR6, NDUFAF5, CFAP126, PRMT2, CMTM2, EIF4EBP3, SMAD5, PRSS41, NEU4, SAR1B, MAP2K7, TP53, HELT, MAP3K2, PRAM1, RABGAP1, IGDCC3, RNASEL, OGDH, SOD1, KRT18, INTS8,
CDH15, BIRC6, PRKN, PSMC2, IDUA, POGLUT1, UBE2G2, SERPINI1, TMPRSS6, FRMD5, CCDC116, WFDC1, OR7A17, EPAS1, ZFC3H1, SLC6A2, DSC2, FRMPD2, AP3S2, LHX1, STARD13, FSTL5, RUNX1, KANSL3, SDF4,
CDHR4, SLC8B1, KCNK9, SNX14, CLDN1, LRRC24, FAM76B, CASKIN1, LIPN, SLC10A4, CDH20, TMEM67, ALG14, TSC1, RCN2, CTBP1, INSYN2A, IL21R, OPN3, STK17B, RAD9B, OCA2, CRLS1, BST1

Low expression (526):
PARP9, AADAT, ZCCHC24, RNASEH2B, NUDT13, F10, MRGPRX1, CDC20, EIF1AD, CEP290, BET1L, CHP2, GABRA5, TRIAP1, A1CF, CZIB, FNDC7, IL36B, OXGR1, HAUS7, USP43, PACRGL, FAM131A, TMA16, USP1,
FCRL1, SOST, SYNCRIP, VMO1, SYCN, SEC14L3, KNG1, ICAM2, COL7A1, RBM20, RSPH6A, TTC8, LOC728637, ZSCAN20, REEP6, FBXL20, PTGR1, TXNL4B, NPL, OR1I1, NT5DC2, DERL2, ZPLD1, ZBTB10, PFAS,
LNX2, TAP1, HSD17B1, CCDC154, INTS7, POU4F2, CASTOR1, SLC12A4, CLCA1, PDK1, FAM174C, HAUS1, NUDT9, REEP4, GBP4, ART1, DMRT1, EFNA3, NEU3, PHTF1, WDR76, EXTL3, GSDMD, TMEM161B, MTMR2,
HEYL, C1orf162, TCAP, PDE6A, DHX32, SLC30A8, SH3BP1, LDLRAP1, CDH19, ORC4, ZNF296, FEZF2, SCAMP2, F2RL1, MED25, ESRP1, FABP6, NANP, CERS6, BRAP, CD28, IL17RD, CRLF1, TMEM38B, FBXO47,
NAPRT, SLC23A1, MZT1, TCL1A, KRT23, CCDC73, SPMIP5, TRIB2, LZTS1, HERC6, IL1A, SLC16A10, EIF6, AP3S1, PLXND1, CCR5, TNFRSF25, MGME1, CGRRF1, PHF21A, POLR2H, TWF1, NOL11, SLC9B1, ARID3A,
FAAP24, ADRB2, RCSD1, DNM2, NXNL1, ITGAM, CCDC12, TMEM128, COMMD5, CDKL3, CYP4A22, OR52B2, FGG, DMRT3, TRIM54, XXYLT1, DELE1, ALOX5AP, TSLIG3A, YIPF4, MDFIC, VRK2, AOAH, PFN3, TIAM2,
MCHR1, FBP1, NFXL1, TMEM253, NMI, CRYBG3, FTSJ1, FBXO32, MRPS21, HYCC2, SHISA4, CD302, GUCD1, CPA1, ARPP19, CLRN1, GFM2, LRRC66, HS2ST1, ZGRF1, PIP4K2A, EMID1, IRF2, EFTUD2, CEP95,
SDS, ATP23, EIF3B, MAP7, CRABP2, ZWILCH, DSC1, POLR3C, FAM78A, NECAB1, PRICKLE2, LRP4, GNRHR, HIP1, LENEP, MTG2, CPT1C, SLC25A20, NOC2L, SLC25A30, UBA1, HPD, FZD1, GPN2, IL13,
TRAPPC2, GRK1, PLCH2, SCGB1A1, SERPINA6, COXFA4L3, GPHB5, RHEBL1, ROBO2, RGS19, CWC27, CCDC9, XRCC6, BCL2L13, IL27, LIPM, TBL3, KLK8, C8orf33, CCS, ERN1, SLC41A2, RPS6KB1, NMRK1, WDR19,
ANGPTL2, UBE2I, PRR5, ZBTB35, APOH, RPAP2, XPO7, SPNS3, TPP1, TLR6, POP1, P2RY12, ZFP36, RALY, MAB21L3, DCBLD1, CD5, SEMA6B, TRARG1, GMPPB, CCDC110, SOWAHD, COA8, ORC5, IFI16,
RNPS1, GET4, ACSM3, FGFR1OP2, DNASE2B, SFXN2, USP15, TIA1, KLHL10, LRRC61, APOBEC3B, POMK, C9orf43, SYPL2, C9orf78, LARP4B, MAIP1, ERCC6L2, TNXB, CAMK1D, SF3B3, PARP3, RGS7, PP2D1, PPP1R3G,
NEK7, SPATA19, EVPL, PLEKHA1, LHX6, CASP3, HMGXB3, SPTY2D1, THBS1, SPON2, METTL4, FAM167B, INPP5B, IL31RA, IP6K3, UPK3BL1, CCDC134, ELOVL4, IGF2BP2, PIK3R2, FMO3, TIPIN, ACE2, CD4, ETFBKMT,
OBSCN, MAN2A1, SMC5, ISX, TNPO3, PTGES3, RTL1, ACTG2, ARL6, CPT1B, DACT2, UBA7, FOSL2, FHL2, PLA2G2E, LIMD2, RHOB, ZC3H12D, NIPAL1, METTL5, PARP2, RPL37, SMIM7, PEAK1, RCC1,
DCAF17, BHLHA15, RAP2C, CDCA5, CLDN17, SLC29A3, TRH, TMEM267, GPR20, VCPKMT, IQCE, GOLGA2, LRRC2, ACR, HSCB, PDZK1, INO80, CD96, MAS1, ZC4H2, MAD2L2, C8A, KIAA1191, POMT1, FAM89B,
CCDC157, PLEKHF1, RBM12, ASB11, LIPG, EEFSEC, TMCC3, DDI2, VILL, ACTG1, TOR1B, LUC7L, STIM1, PIERCE1, ZNF317, TBC1D10A, H1-2, TBX19, PPP1R7, CES3, SYNGR4, BSN, AEBP2, TMEM63C, IL17B,
PLSCR4, MINDY3, VPS53, ANKRD2, EPO, VGLL4, SLC36A3, MB21D2, DHDH, RPL27, CCDC33, ITPRIP, PLEC, C14orf39, TTC23, ANKH, PTRH2, SSC5D, PHKG1, HOXB9, MTA2, GDNF, CWC15, OBP2B, UNG,
TOR1A, FBXL18, CLIC1, NADSYN1, TSPAN13, ENPP1, DDIT4, ARC, PRSS35, BAMBI, MARK3, LHX2, WDR45B, TBC1D10B, CPN1, RIOK2, DCTPP1, SLC17A7, TRIM39, MED26, TYK2, DPP7, ATP6V1B1, METTL14, CCDC77,
PRKCH, SMIM24, ADAP2, NUDT1, NSUN2, YPEL3, REEP3, NCOA2, UBE2M, AP2S1, ARHGAP30, METRNL, ZC3H18, SYNDIG1L, TBCB, PIWIL1, ROR2, TOR4A, SEZ6L, EDN3, SORBS2, OR11L1, GPR155, APOF, LIPI,
ESRP2, LOC390937, GKN1, TERT, OMD, RAB23, RTN2, DDX56, DDX46, EBP, CD22, APPBP2, SLK, IGF2BP1, MRPS18C, CUL3, SLC12A9, FAM110A, NAB2, VPS37C, PRSS23, CNKSR1, CDC26, KLHL31, MCCC2,
TARS1, SMIM3, COPS7A, METTL23, ISG20, ATG10, RNF126, STOX1, PLEKHA4, ECM2, KIF2B, GPT, KRT25, RAB27A, RBP4, PLP2, FGFBP3, SIGMAR1, IL25, CCN1, MBNL2, UBTD1, ISG15, RNASEH2A, COL12A1,
TXN2, PADI6, ZNF436, FAM241B, HSD17B13, AZI2, PTPN3, SPMIP3, RNF169, HSD3B1, CCDC22, ANAPC11, SORCS2, ADAT1, MS4A1, CTSW, MIOX, CD164L2, MIMS2, FANCA, C6orf15, INSIG2, LRG1, LRRC40, CCDC17,
CRYBG1
